Lysosomal storage disease
Homo sapiens, Harmonizome dataset DISEASES Experimental Gene-Disease Association Evidence Scores 2025

An inherited metabolic disorder that involve an abnormal accumulation of substances inside the lysosome resulting from defects in lysosomal function. (Human Disease Ontology, DOID_3211)

Set type: disease
Association: gene-disease associations by integrating evidence from experimental studies
Measurement: genetic association by data aggregation from genome-wide association and other genetic association studies

Genes (296):
PNPLA3, SAMM50, PARVB, PNPLA5, SULT4A1, MAU2, SUGP1, HAPLN4, TM6SF2, NCAN, RFXANK, NR2C2AP, FNDC4, ZNF512, KRTCAP3, NRBP1, IFT172, GCKR, TRIB1, GATAD2A, PPM1G, BORCS8, MEF2B, BCAM, NECTIN2,
APOE, APOC4, RELB, CLPTM1, TOMM40, APOC2, APOC1, SNRPD3, LRRC75B, GUCD1, LPL, GPAM, TECTB, UPB1, RPGRIP1L, FTO, TRIM38, C1orf115, HLX, H2BC3, B4GAT1-DT, H2BC4, H4C4, H4C3, H2AC4,
H4C2, HFE, H2AC6, H2BC5, H4C1, H1-2, H1-4, H1-6, H3C1, H1-1, HLA-DRB1, EPHA2, ARHGEF19, INTS10, PPARG, TSEN2, HLA-DRB5, CPLANE2, FBXO42, NSMCE2, C4orf17, C4orf54, TRMT10A, MTTP, DLG5,
MICAL3, JAZF1, C9orf78, PRRX2, USP20, FNBP1, TOR1A, PTGES, TOR1B, COBLL1, ADH1A, ADH7, ADH6, ADH1C, ADH1B, MKRN2OS, NEDD4L, ZNF827, C4orf51, EYA2, PEX26, TMEM236, SLC39A12, MRC1, SLC18A1,
CDH6, SIK3, HLA-DQA1, APOA1, APOA5, ZPR1, APOA4, BUD13, APOC3, MAP3K1, GRB14, INSR, ZNF557, ARHGEF18, PPIF, ZMIZ1, ALPK2, LEPROT, LEPR, DNAJC6, ERLIN1, CWF19L1, CHUK, HHIP, ANAPC10,
TIMP4, SYN2, CPN1, NDUFA13, TSSK6, YJEFN3, ARL15, DOCK7, EFNA3, ZBTB7B, EFNA1, ADAM15, EFNA4, DCST2, KRTCAP2, DCST1, TRIM46, SLC50A1, MUC1, FLAD1, LENEP, DPM3, EYA1, SLC25A22, CEND1,
CD151, POLR2L, TALDO1, PNPLA2, EPS8L2, PIDD1, GATD1, CHID1, RPLP2, TSPAN4, CRACR2B, RSPO3, PTPRD, SMIM29, NUDT3, OASL, HNF1A, HMGA1, GRM4, C12orf43, SPPL3, MKRN2, RAF1, CDC42BPB, TNFAIP2,
EXOC3L4, ANGPTL3, LBHD2, RNF146, BPTF, HK1, HKDC1, TACR2, C17orf58, POLR1C, WHR1, CYP21A2, ZBTB12, DXO, NELFE, C2, TNXB, NEU1, CFB, C4B, EHMT2, SLC44A4, C4A, GRB2, HLA-DQA2,
TP53INP1, CCNE2, INTS8, NDUFAF6, NTN5, RPL18, TTC28, MET, SAMD3, FUT1, XBP1, WHRN, HSCB, AKNA, OVCA2, FUT2, L3MBTL3, COL27A1, DPH1, ORM2, ORM1, CHEK2, CAPZA2, SMG6, HIC1,
IZUMO1, RASIP1, MAMSTR, SACK1E, CCDC117, FGF21, DBP, TMEM244, SPACA4, SPHK2, RTN4RL1, BCAT2, CA11, STAG1, MRPS7, GGA3, PCCB, SLC25A19, FSTL4, ZCCHC10, HSPA4, SUMO2, KIF11, MIF4GD, JPT1,
IDE, NUP85, RPS24, POLR3A, PHLPP1, DCP1A, KDSR, PRKCD, RFT1, TKT, BCL2, KCNMA1, LENG1, MBOAT7, LILRB5, CNOT3, LILRB3, OSCAR, TMC4, TSEN34, TARM1, NDUFA3, TFPT, RPS9, PRPF31,
LILRA6, HLA-DRA, BTNL2, SLC17A2, SLC17A3, SLC17A1, DRC3, DRG2, GID4, MYO15A, ATPAF2, DNMBP, PIWIL3, PKD2L1, BLOC1S2, SCD, CLCNKA, HSPB7, CLCNKB, NYAP2, FAM131C
